Macular dystrophy corneal type 1
Homo sapiens, Enrichr library Rare Diseases GeneRIF ARCHS4 Predictions

Set type: genes associated with a disease
Resource: https://www.ncbi.nlm.nih.gov/gene/about-generif

Genes (200):
MXRA8, SSC5D, MMP14, TNS3, SCARF2, PHLDA3, CTSB, PPP1R18, SLC12A4, SIDT2, AJM1, C1R, TFE3, EFEMP2, SLC38A10, TCIRG1, NIBAN2, RNH1, TBC1D2B, RAB11FIP5, RRAS, MYO9B, ITGA11, GAS6, MGAT1,
TIGD5, SRPX2, COL12A1, CIMAP1B, PCOLCE, CD68, COL6A3, ZNF446, CKAP4, H6PD, NTN3, THBS2, SLC15A3, EHD2, ACP4, WFIKKN1, CTHRC1, C1S, RCN3, PNPLA6, COL6A1, ARSA, LTBP2, SORBS3, AC004980.7,
ZSWIM4, IFFO1, IGFBP7, P4HA2, SGSH, VASN, MRC2, EPHX1, CMKLR1, DDR2, LAMP1, SPI1, UBXN6, EVA1B, CTSZ, DMPK, CLMP, ADAM12, TIMP2, PLEKHO2, DAB2, CSNK1D, CTSK, SLC39A13, C5AR1,
SEC14L2, C1QC, TGFBR2, PRRX1, ZNF646, PID1, FAM20C, SRPX, PXDC1, UBTD1, OLFML2B, PPM1M, CALHM2, IL13RA1, MAN2B1, LOXL2, LRP1, ITGB5, LOXL1, CHPF2, CEBPB, SDF4, SLC27A1, NAGLU, DNASE1L1,
TLN1, KIFC3, LOX, TOM1, FSTL1, GRN, OSCAR, ARHGDIA, COL6A2, PLEKHM2, TSPAN4, NUCB1, COL16A1, MVP, SQSTM1, PLBD2, MAN2B2, KAZALD1, FKBP9, GALNS, METRNL, PARVA, FKBP10, SIRPA, TNFSF12,
ACTN1, MMP2, HEG1, PEX39, STEAP3, RCE1, LTBR, P3H1, TMEM119, OSMR, B3GALT4, ZYX, E4F1, COPZ2, GGCX, LENEP, TNFRSF1A, IGFBP6, ITGBL1, COL8A1, FURIN, TRIM41, P2RY11, IGFBP3, SPARC,
BMP1, CCDC80, BGN, CD14, PLOD1, SLC43A2, GNAI2, TYMP, FCGRT, EVC, CD151, SLC16A3, COL1A1, IGFBP4, ADAMTS2, CD248, SMPD1, SPHK1, ISLR, FN1, NDST1, SH3PXD2A, COL5A1, PDGFRB, FBN1,
CD81, JMJD8, RAB11FIP3, TMBIM1, JDP2, HSD17B1P1, ENG, RP11-69H7.2, FZR1, HEXIM1, NNMT, BRI3, PPARD, LAMB2, RTEL1-TNFRSF6B, SYDE1, LAMA4, PRRX2, MFAP5, CIMAP1A, OR6L2P, TMEM127, EMILIN1, LGALS1, LRP10
